Organism: Xenopus laevis
Source: Alliance of Genome Resources disease annotations
Evidence codes: IEA electronic annotation

Associated genes (9):
- adrb2.L (adrenoceptor beta 2 L homeolog): implicated via orthology, IEA based on ADRB2 (Hsa)
- adrb2.S (adrenoceptor beta 2 S homeolog): implicated via orthology, IEA based on ADRB2 (Hsa)
- agt.L (angiotensinogen L homeolog): implicated via orthology, IEA based on AGT (Hsa)
- agt.S (angiotensinogen S homeolog): implicated via orthology, IEA based on AGT (Hsa)
- sftpa1.L (surfactant protein A1 L homeolog): implicated via orthology, IEA based on SFTPA1 (Hsa)
- tgfb1.L (transforming growth factor beta 1 L homeolog): marker via orthology, IEA based on TGFB1 (Hsa)
- tgfb1.S (transforming growth factor beta 1 S homeolog): marker via orthology, IEA based on TGFB1 (Hsa)
- tnf.L (tumor necrosis factor L homeolog): marker via orthology, IEA based on TNF (Hsa)
- tnf.S (tumor necrosis factor S homeolog): marker via orthology, IEA based on TNF (Hsa)

Disease: pulmonary edema
A respiratory failure that is characterized by the accumulation of fluid in the lung tissues causing disturbance of the gas exchange that may lead to respiratory failure.
Identifier: DOID:11396
Synonyms: Pulmonary Edemas; Wet Lung; Wet Lungs
Parent terms: is a respiratory failure
